Atg8 activating enzyme activity
Caenorhabditis elegans, Gene Ontology annotations

Catalysis of the activation of the small ubiquitin-related modifier APG8, through the formation of an ATP-dependent high-energy thiolester bond.

Identifier: GO:0019779
Synonyms: APG7
Parent terms: is a ubiquitin-like modifier activating enzyme activity
Aspect: molecular function
Evidence codes: IBA biological aspect of ancestor

Genes annotated directly (1):
- atg-7 (Ubiquitin-like modifier-activating enzyme ATG7): enables, IBA
